GO term: glycogenin glucosyltransferase activity
Species: Drosophila melanogaster
Database: Gene Ontology annotations
Description: Catalysis of the reaction: UDP-glucose + glycogenin = UDP + glucosylglycogenin. This first reaction is a self glucosylation. Further UDP-glucose goups are added to the [1,4-alpha-D-glucosyl](n) group of glycogenin until a length of about 5-13 residues.
Identifier: GO:0008466
Synonyms: 1,4alpha-glucan-protein synthase (UDP-forming) activity; alpha-1,4-glucan-protein synthase (UDP-forming) activity
Parent terms: is a UDP-glucosyltransferase activity
Aspect: molecular function
Evidence codes: IBA biological aspect of ancestor; IEA electronic annotation; ISS sequence or structural similarity

Genes annotated directly (1):
- Gyg (Glycogenin): enables, IEA; ISS; IBA
